PMC2993603__F1
Homo sapiens, Harmonizome dataset PFOCR Pathway Figure Associations 2024

A tincture of hepcidin cures all: the potential for hepcidin therapeutics (Pathway Figure Optical Character Recognition, )

Study: PMC2993603
Link: https://pfocr.wikipathways.org/figures/PMC2993603__F1.html
Set type: pathway
Association: protein-pathway associations extracted from figures in published literature
Measurement: association by literature curation

Genes (7):
- GDF15 (growth differentiation factor 15)
- BMP6 (bone morphogenetic protein 6)
- TWSG1 (twisted gastrulation BMP signaling modulator 1)
- HJV (hemojuvelin BMP co-receptor)
- TMPRSS6 (transmembrane serine protease 6)
- STAT3 (signal transducer and activator of transcription 3)
- LIF (LIF interleukin 6 family cytokine)
